# positive regulation of glycogen (starch) synthase activity (GO:2000467)

Organism: Mus musculus
Source: miEAA, GO Annotations indirect mature

microRNAs (27):
- mmu-miR-1187
- mmu-miR-1198-5p
- mmu-miR-122-5p
- mmu-miR-125b-5p
- mmu-miR-141-3p
- mmu-miR-186-5p
- mmu-miR-200a-3p
- mmu-miR-24-3p
- mmu-miR-425-5p
- mmu-miR-448-3p
- mmu-miR-466a-5p
- mmu-miR-466d-5p
- mmu-miR-466e-5p
- mmu-miR-466h-5p
- mmu-miR-466i-5p
- mmu-miR-466j
- mmu-miR-466k
- mmu-miR-466l-5p
- mmu-miR-466m-5p
- mmu-miR-466n-5p
- mmu-miR-466p-5p
- mmu-miR-511-3p
- mmu-miR-615-5p
- mmu-miR-669i
- mmu-miR-669j
- mmu-miR-669m-5p
- mmu-miR-9-5p
